GOBP_REGULATION_OF_GAMMA_DELTA_T_CELL_ACTIVATION
Homo sapiens, MSigDB 2026.2.Hs, GO biological process

regulation of gamma-delta T cell activation

Exact source: GO:0046643

Members (6):
LEF1 NCKAP1L NOD2 SOX13 SOX4 TCF7
